Disease: Subdural Hematoma
Species: Rattus norvegicus
Database: Rat Genome Database disease ontology annotations
Description: Accumulation of blood in the SUBDURAL SPACE between the DURA MATER and the arachnoidal layer of the MENINGES. This condition primarily occurs over the surface of a CEREBRAL HEMISPHERE, but may develop in the spinal canal (HEMATOMA, SUBDURAL, SPINAL). Subdural hematoma can be classified as the acute or the chronic form, with immediate or delayed symptom onset, respectively. Symptoms may include loss of consciousness, severe HEADACHE, and deteriorating mental status.
Identifier: DOID:9001521
Synonyms: Subdural Hemorrhage; Traumatic Subdural Hematoma
Parent terms: is a Hematoma; is a Traumatic Intracranial Hemorrhage
Child terms with annotated genes: Intracranial Subdural Hematoma (3); Acute Subdural Hematoma (3)
Evidence codes: ISO sequence orthology

Genes annotated directly (4):
- Sptlc1 (serine palmitoyltransferase, long chain base subunit 1): ISO from ClinVar PMID:11242114
- Plat (plasminogen activator, tissue type): ISO from CTD PMID:1899364
- Trpm4 (transient receptor potential cation channel, subfamily M, member 4): ISO from ClinVar PMID:21887725
- Pura (purine rich element binding protein A): ISO from ClinVar PMID:25741868

Further genes annotated to more specific terms (6):
Mdm2, F7, Kcnn4, Epo, Gp6, Zeb2
